Organism: Homo sapiens
Source: ChEA3 tissue library, liver
Content: genes co-expressed with the factor in samples of this tissue

Co-expressed genes (300):
ARID2, SMAD2, LRBA, PIK3C3, FRYL, ZNF460, MED13L, CEP192, VPS13C, RC3H1, BIRC6, GPATCH2L, PHC3, RICTOR, DDX6, DDHD1, TET2, DICER1, USP34, RAPGEF6, MMS22L, TNRC6B, CLASP2, MBD5, ATAD2B,
PUS7L, BRWD1, ZNF708, ZNF141, MGA, SENP5, POU2F1, ZNF678, ERBIN, DMXL1, DYRK1A, CTDSPL2, BRWD3, VPS13B, USP37, ZNF451, PDS5B, HELB, FNIP1, BACH1, KAT6A, GAB1, PRR14L, REST, ATP8A1,
LNPEP, USP33, NF1, DCP2, SENP7, ZNF519, ZMYM4, MED13, MAP3K1, MED28, CHD1, ERCC6L2, REV3L, KDM5A, HIPK1, ALMS1, SETX, MIB1, RBM15, ZNF43, FER, SCAF8, WDFY3, NCOA3, NSD3,
ZNF121, SLMAP, ARHGAP11B, CEP97, ZNF850, ZBTB37, KMT2C, NPAT, DCAF16, MYCBP2, ZNF407, AGO3, TBL1XR1, CEP135, ALG10B, ZBTB34, SETD2, AFG2A, SLF2, SMCHD1, SHPRH, TMED8, ZNF431, VCPIP1, NIPBL,
PSMD10P1, INTS6, UBR1, HERC1, TRIM33, PPP6R3, TRIP12, POMK, RANBP2, PCM1, TTC21B, RO60, ZNF551, ZNF736, LCORL, NBEA, OPA1, ICE2, AQR, WRN, SMG1P4, RLIM, PHIP, ARID1B, MKLN1,
ZNF714, AGO2, PIKFYVE, CREB1, PANK3, XPO4, SMARCA5, PPIP5K2, WDR7, PPP1R12A, LCLAT1, UBXN7, NSD1, LIN54, ZEB2, KNOP1P2, ZNF37BP, DMXL2, N4BP2, MOB1B, RNF169, INO80D, PRDM5, DENND4A, USP49,
BRCA2, SCAF11, ATM, RELCH, PCNX4, ZNF264, APC, MATR3, PDS5A, UBR5, ZZZ3, ABRAXAS1, PCF11, ZNF148, RIF1, SBNO1, IREB2, FAM13B, TAF1, ZNF445, HELLS, ZNF254, USP32, ZNF772, TASOR,
ZNF586, AFF1, GDAP2, VPS13D, ACAP2, TIGD1, PTAR1, TPP2, CBX5, SFT2D2, ATF7IP, VPS13A, CHD9, CEP350, MTR, PBRM1, USP9X, STRN, MORC3, SENP6, AHCTF1, PCDHA4, ZNF207, RBM12B, CPSF2,
NEK1, SLC12A6, RFX3, CNOT1, TASOR2, ARK2N, SMC5, KIDINS220, DENND4C, PSME4, GAPVD1, RC3H2, EP300, SPG11, LATS1, KMT2A, USP6NL, APOL4, CENPC, XRCC2, NUP153, ZDHHC21, ZNF644, STXBP5, CSPG4P12,
CCP110, MYO9A, ARFGEF1, CYB5R4, PHLPP2, BLTP1, G2E3, GPALPP1, SSBP2, TMEM182, DNAJB14, MTAP, RP11-9J18.1, MCM9, THUMPD1, TAS2R30, EDRF1, PAN3, ST8SIA1, CCSER1, ANKRD36, ZNF518B, RPS6KB1, CEP295, AL023806.1,
KDM3B, PIAS2, XRN1, MDM4, CNOT2, AKAP11, SENP1, UNC80, TOP2B, TBCK, ZNF236, RALGAPA1, PEAK1, EPS15, PHF3, BPTF, ASH1L, BRIP1, EFCAB13, DNAH14, LPP, ZNF808, TMEM67, HECTD4, UBE3A,
CDC14A, ZNF292, TAS2R64P, TRA2B, TET1, ZNF8, USP24, RP11-1023L17.1, SMG1P2, SHOC2, NIN, ARMC8, EMSY, OLA1P3, ATRX, USP8, TLK2, TTBK2, RP11-849H4.2, ZC3H6, CEP68, ZBED6, HNRNPA1P54, DNAL1, ZNF529

Transcription factor: LCOR (ligand dependent nuclear receptor corepressor)
